# MP_ABNORMAL_LIMB_MORPHOLOGY

Organism: Mus musculus
Source: MSigDB 2026.2.Mm, Mammalian Phenotype Ontology

any structural anomaly of the projecting paired appendages of an animal trunk, used in particular for movement and grasping; usually denotes the arm and/or legs in mammalian species

Members (1053):
4933430I17Rik Aak1 Acadm Acan Acd Acp5 Acsl4 Acvr1 Adamts10 Adamts17 Adamts20 Adamts5 Adamts6 Adamtsl2 Adamtsl3 Adgrg6 Adgrv1 Adnp2 Aff3 Afm Ager Agpat2 Agrn Ahsg Ajuba
Akap11 Aktip Aldh1a2 Alg10 Alg2 Alkbh1 Alx4 Amer1 Amt Anapc10 Ank Ank1 Ankib1 Ankrd27 Ano2 Ano5 Ano6 Ap4e1 Apaf1 Aplp2 Apobec1 Apobec2 App Aqp9 Arap1
Arhgap1 Arhgap29 Arid3a Arid4a Arid5b Arih1 Arl15 Arl16 Arsb Asah1 Asap1 Ascc3 Asnsd1 Asph Atad2b Atf2 Atg13 Atl1 Atp11a Atp1a1 Atp6v0d1 Atp7a Atp8b1 Atxn7l3 Axin1
Axin2 B3gat3 B3glct B9d1 B9d2 Bach2 Baiap2 Bbln Bbs5 Bbs9 Bclaf1 Bgn Bhlha9 Bicdl1 Bloc1s2 Bmal1 Bmncr Bmp4 Bmp5 Bmp7 Bmper Bmpr1b Bnip2 Bpnt2 Brd4
Brd7 Brip1 Bscl2 Btbd9 C1qc C1rl C2cd3 Cab39 Cacna1s Cacnb1 Cant1 Capn10 Capn3 Carm1 Casc3 Cast Cav1 Cbfb Cbs Cbx6 Cc2d2a Ccdc198 Ccdc33 Cckbr Ccl4
Ccn2 Ccn3 Ccnf Ccp110 Cct5 Cd163 Cd27 Cd44 Cd47 Cdk10 Cdk20 Cdkn1c Cdo1 Cemip Cep135 Cert1 Chchd10 Chd2 Chd7 Chkb Chpf Chst11 Chst12 Chst14 Chsy1
Chsy3 Chuk Cibar1 Cilk1 Cimap1b Clcn7 Clec11a Clec16a Clec2d Clp1 Clspn Clstn3 Cmya5 Cnn1 Cog5 Col10a1 Col11a1 Col12a1 Col13a1 Col1a1 Col1a2 Col27a1 Col2a1 Col4a2 Col7a1
Col9a1 Col9a2 Colec10 Colgalt1 Comp Cox5b Cox6b1 Cox7a2l Cox7c Cpap Cplane1 Cplane2 Cpox Crabp2 Creb3l2 Crebbp Crim1 Cs Csf1 Csf1r Csgalnact1 Csnk2a1 Cst5 Cst6 Cstb
Ctnnb1 Ctrc Ctsa Ctsk Cxcr4 Cxxc5 Cyp26a1 Cyp26b1 Cyp27b1 Cyp51 Dact1 Dad1 Dbndd2 Dcaf5 Ddr2 Ddrgk1 Dennd10 Des Dhcr7 Dhtkd1 Dhx9 Disp1 Dkk1 Dll3 Dlx5
Dlx6 Dmd Dmp1 Dnah11 Dnai3 Dnajc13 Dnajc16 Dnajc21 Dnajc24 Dnase1l2 Dnmt3a Dock7 Donson Dpf2 Dph1 Dpp9 Drd2 Drg2 Dsg4 Duox2 Duoxa2 Dusp18 Dusp3 Dym Dync2h1
Dync2i1 Dync2i2 Dyrk2 Dzip1l Ebf2 Echs1 Ecrg4 Eda Edar Edem1 Efemp2 Efnb1 Egfr Egr1 Egr2 Eif2ak3 Eif3c Eif3d Elapor1 Elavl1 Elovl4 Elovl5 Elp1 Emd Emsy
En1 Enpp1 Epdr1 Epg5 Epyc Ergic2 Errfi1 Esr1 Esr2 Esrp1 Etv5 Evc Evc2 Evx2 Ewsr1 Ext1 Ezh2 F2r Fam20a Fam20b Fam20c Fam91a1 Fanci Fbf1 Fblim1
Fbn1 Fbn2 Fbxl19 Fbxl22 Fbxo11 Fbxw25 Fbxw4 Fgf10 Fgf18 Fgf20 Fgf21 Fgf23 Fgf3 Fgf8 Fgf9 Fgfr1 Fgfr1op2 Fgfr2 Fgfr3 Fgr Fign Fkbp10 Fkbp8 Fkrp Flnb
Flnc Flt3 Flvcr1 Fmn1 Fmnl2 Fn1 Fndc3a Fos Foxc1 Foxj3 Fras1 Frem1 Frem2 Frmpd1 Frs2 Frzb Fscn1 Fshr Fst Fstl1 Ftl1 Furin Fuz Fzd3 G2e3
Gab2 Galc Galk2 Galnt3 Gars1 Gas1 Gas7 Gcn1 Gdap1 Gdf11 Gdf5 Gdf6 Ggt1 Ghr Ghrhr Gja1 Gkn2 Glce Gli2 Gli3 Glyr1 Gm5544 Gna11 Gnaq Gnas
Gnl1 Gnpat Golph3 Gp6 Gpatch8 Gpc3 Gpc6 Gper1 Gpr108 Gpr161 Gpr87 Grem1 Grhl2 Grip1 Gsc Gstt1 Gulo Gusb Gzf1 H6pd Haao Hacd1 Hacd2 Hand1 Hand2
Hapln1 Hcar1 Hcfc1 Hcfc2 Hdac8 Hells Hgsnat Hhat Hhipl1 Hic1 Hif1an Hivep3 Hmga2 Hmmr Hotair Hottip Hoxa11 Hoxa13 Hoxc10 Hoxc8 Hoxd10 Hoxd11 Hoxd12 Hoxd13 Hoxd9
Hpf1 Hr Hs2st1 Hs6st1 Hsf2bp Hspg2 Hunk Hus1 Hyls1 Ibsp Icos Ids Idua Ifitm1 Ifitm5 Ifrd1 Ift122 Ift140 Ift172 Ift25 Ift27 Ift56 Ift57 Ift80 Ift88
Igf2 Igf2r Igfals Igfbp3 Ihh Il10 Il2rb Il31 Il6st Ing4 Inhba Inpp4b Inpp5d Inpp5e Intu Iqce Iqgap1 Irak2 Irak3 Irf6 Irs1 Islr Isyna1 Itga10 Itga7
Itgb1 Itgb6 Itln1 Itm2c Jag2 Jarid2 Jdp2 Jkamp Kat6b Katnb1 Kbtbd13 Kbtbd8 Kcnip3 Kcnj2 Kcnn4 Kdf1 Kdm6b Kif1b Kif3a Kif7 Kl Klf10 Klhl17 Klhl31 Klhl41
Klk5 Kpna6 Krt10 Krt2 Krt26 Krt5 Krt71 Krt76 Krt9 Krt90 Ky Kynu L1cam L3mbtl3 Lama5 Lamc1 Lamc2 Laptm4a Large1 Lbr Lbx1 Lep Lepr Lgals3 Lgi4
Lgmn Lifr Limk2 Lingo2 Lipt2 Lmbr1 Lmna Lmx1b Lncpint Lnpk Lrig3 Lrp1 Lrp4 Lrp5 Lrp6 Lrrk1 Lta Ltbp1 Ltbp3 Ltn1 Maml1 Mamld1 Map1b Map3k20 Map4k4
Map4k5 Mapt Marchf6 Marco Marveld3 Mas1 Matn3 Mb Mbd4 Mbd5 Mc3r Mdga2 Mdm2 Mdm4 Mecom Med1 Med25 Med31 Megf8 Meis3 Meox2 Met Mettl18 Mettl23 Mettl6
Mex3c Mia3 Micu1 Mir129-2 Mir140 Mir188 Mir92-1 Mks1 Mmachc Mmp13 Mmp14 Mmp16 Mmp9 Mogs Morc2a Mosmo Mpzl2 Mstn Msx2 Mtm1 Mtmr2 Mtmr9 Mxra7 Mybpc2 Myc
Mycn Mymx Myo10 Myo18a Myof Myoz1 Mysm1 Myt1l Nabp2 Nacc1 Nalf1 Nbr1 Ncoa6 Ndufs7 Nek1 Neurod2 Nf1 Nfatc3 Nfxl1 Ngfr Nipbl Nlrp3 Nog Nos3 Notch2
Notum Npat Npffr2 Nppc Npr2 Npr3 Nr1d1 Nras Nsdhl Nsun2 Nt5dc2 Ntrk1 Nubp1 Nubp2 Nuggc Nup37 Nxn Ocln Odaph Ofcc1 Ofd1 Ogfod1 Osr1 Ostm1 P2rx7
P2ry14 P3h1 P4ha1 Pabir2 Pacs2 Pals2 Pank2 Pank3 Pappa Pappa2 Papss2 Pax1 Pax3 Pax8 Pax9 Pbx1 Pbx4 Pbxip1 Pcdh18 Pcgf3 Pcnt Pcolce Pcsk5 Pde3b Pdgfc
Pdgfra Pdgfrb Pdlim4 Pdpk1 Pds5b Pdzd8 Pdzk1 Pepd Pgam5 Pgap4 Pglyrp4 Pgr Phex Phf20l1 Phgdh Phospho1 Pias2 Pibf1 Piezo1 Pign Pigq Pip4k2b Pitx1 Pkd1 Pkdcc
Pkia Plaat1 Plaat3 Plag1 Plagl1 Plcg2 Plekhm1 Plin1 Plod2 Pls3 Pole4 Por Porcn Postn Pou2af3 Ppargc1a Ppib Ppm1a Ppp6c Prdm1 Prdm14 Prdm4 Prg4 Prickle1 Prkar1a
Prkd3 Prkg2 Prodh Prpsap2 Prrt2 Prrx1 Prss48 Psen1 Psen2 Psmb11 Psph Pstpip2 Ptch1 Ptchd4 Pth Pth1r Pthlh Ptk2 Ptk7 Ptov1 Ptp4a1 Ptp4a2 Ptpn11 Ptpn2 Ptpn6
Ptpre Pygo2 Qsox1 R3hdml Rab23 Rab33b Rab34 Rabgap1 Rabl2 Rad50 Rad51d Rai1 Rai2 Rala Raly Rara Rasal3 Rbfox1 Rbl2 Rbm45 Rbpj Rcan2 Rccd1 Rcn1 Rdh10
Reck Recql4 Rela Ret Rexo1 Rfng Rft1 Rgl1 Rgn Rgs10 Rhbdf2 Rhobtb3 Rin3 Ripk4 Rnd3 Rnf10 Rnf13 Rnf43 Ror2 Rpgrip1l Rph3a Rpl10a Rpl24 Rpl27a Rpl38
Rpl5 Rps12 Rps19 Rps20 Rps6kb1 Rspo2 Runx2 Runx3 Rxra Ryk Ryr1 S1pr1 Sacs Sall1 Sall4 Satb2 Sc5d Scarf2 Scel Sclt1 Scube2 Scube3 Scx Scyl1 Sdccag8
Secisbp2l Selenon Septin5 Serpinb12 Setd2 Setd3 Sfn Sfr1 Sfrp2 Sfrp4 Sgca Sgcb Sgcg Sgip1 Sgsh Sh3bp2 Sh3pxd2b Shank3 Shh Sik3 Sirt1 Ski Slc10a7 Slc13a1 Slc13a5
Slc22a17 Slc24a3 Slc25a1 Slc26a2 Slc29a1 Slc29a4 Slc30a4 Slc30a5 Slc35d1 Slc36a2 Slc38a2 Slc39a1 Slc39a14 Slc39a2 Slc4a4 Slc5a1 Slc7a2 Slc7a8 Slk Slmap Slurp1 Smad3 Smg9 Smo Smoc1
Smpd3 Snapc4 Snx10 Snx3 Socs2 Son Sost Sox11 Sox8 Sox9 Sp3 Sp6 Sp7 Sp8 Sparc Spata31f3 Spata6 Spin1 Spin4 Spn Spon1 Spred2 Spry4 Sptbn2 Src
Sspn St14 St6gal2 Stac3 Stard10 Stat1 Stim1 Stip1 Sufu Sult2a8 Sumf1 Svep1 Syk Syngr3 Synm Syt17 T Taf2 Tanc2 Tars3 Tbc1d32 Tbc1d5 Tbx15 Tbx2 Tbx3
Tbx4 Tbx5 Tcf7 Tcf7l1 Tcf7l2 Tcirg1 Tcof1 Tctn1 Tctn2 Tctn3 Tdg Tent5a Tfap2a Tfap2b Tfpi2 Tg Tgfb2 Tgfbr3 Thbs1 Thbs3 Thra Thrb Timp1 Tmem107 Tmem125
Tmem132a Tmem182 Tmem216 Tmem231 Tmem237 Tmem256 Tmem263 Tmem53 Tmem63b Tmem86a Tmpo Tmprss6 Tnf Tnfrsf11a Tnfrsf11b Tnfsf11 Tnni1 Tnni2 Tnnt3 Togaram1 Tox2 Tpo Traf3ip1 Traf6 Tram2
Trex1 Trim30b Trim55 Trim63 Trip11 Trip13 Trp53 Trp63 Tsc1 Tshr Ttbk2 Ttc21b Ttc28 Ttn Tulp3 Twist1 Twsg1 Txndc15 Tyk2 Tyro3 Ubap2l Ube2f Ube2g1 Ube2j1 Ube2j2
Ube3c Ube4a Ubr7 Uchl1 Uqcc3 Usp12 Uxs1 Vangl1 Vcan Vcl Vcp Vdr Vegfa Vgf Vhl Vkorc1 Vps25 Vps33a Wdpcp Wdr11 Wdr19 Wdr35 Wdr4 Wdsub1 Wfikkn1
Wfikkn2 Wls Wnt10a Wnt16 Wnt2 Wnt3 Wnt3a Wnt5a Wnt7a Wwp1 Xrcc5 Xylt1 Ypel3 Ywhaz Zbtb16 Zc2hc1b Zc3h8 Zeb1 Zfhx4 Zfp106 Zfp260 Zfp366 Zfp474 Zfp831 Zhx3
Zic2 Zmpste24 Zscan10

Exact source: MP:0002109
